Term: triple-A syndrome
Species: Homo sapiens
Database: DISEASES (Jensen lab), knowledge channel; confidence from 1 to 5
Description: A syndrome characterized by achalasia, adrenal insufficiency and alacrima and has material basis in mutations in the AAAS gene that encodes ALADIN within the nuclear envelope and results in dysfunction of the autonomic nervous system.
Identifier: DOID:0050602
Synonyms: AAAS; AAAS-RELATED CONDITION; AAAS-RELATED DISORDERS; AAA syndrome; ACHALASIA-ADDISONIANISM-ALACRIMA (TRIPLE-A) SYNDROME; achalasia-addisonianism-alacrima syndrome
Parent terms: is a autosomal recessive disease; is a syndrome; is a Adrenal Insufficiency; is a achalasia

Genes annotated directly (3):
- AAAS (aladin WD repeat nucleoporin): confidence 5, MedlinePlus
- TRAPPC11 (trafficking protein particle complex subunit 11): confidence 5, MedlinePlus
- GMPPA (GDP-mannose pyrophosphorylase A): confidence 5, MedlinePlus
